Organism: Bos taurus
Source: Gene Ontology annotations
Aspect: molecular function
Evidence codes: IBA biological aspect of ancestor; IEA electronic annotation; ISS sequence or structural similarity

Genes annotated directly (6):
- ARSH: enables, IBA
- SULF2 (sulfatase 2): enables, IEA
- ARSA: enables, IBA
- ARSG: enables, IEA; IBA
- ARSK: enables, IEA; ISS; IBA
- SULF1 (sulfatase 1): enables, IEA; ISS

GO term: arylsulfatase activity
Catalysis of the reaction: a phenol sulfate + H2O = a phenol + sulfate.
Identifier: GO:0004065
Synonyms: arylsulphatase activity
Parent terms: is a sulfuric ester hydrolase activity
